abnormal second pharyngeal arch artery morphology
Mus musculus, Mouse Genome Informatics, Mammalian Phenotype annotations of single-gene genotypes

any structural anomaly of the vessels formed within the second pair of branchial arches in embryogenesis

Identifier: MP:0010356
Synonyms: abnormal second aortic arch morphology; abnormal second branchial arch artery morphology; abnormal second PAA
Parent terms: is a abnormal pharyngeal arch artery morphology; is a abnormal second pharyngeal arch morphology
Child terms with annotated genes: absent second pharyngeal arch artery (1)

Genes whose perturbation gives this phenotype (6):
- Ccm2 (cerebral cavernous malformation 2): Ccm2<Gt(RRG051)Byg>/Ccm2<Gt(RRG051)Byg> PMID:19151728
- Gata3 (GATA binding protein 3): Gata3<tm1Gsv>/Gata3<tm1Gsv> PMID:18955134
- Nrp1 (neuropilin 1): Nrp1<tm1Hfu>/Nrp1<tm1Hfu> PMID:10518505
- Pax9 (paired box 9): Pax9<tm1Rbal>/Pax9<tm1Rbal> PMID:34615475
- Rdh10 (retinol dehydrogenase 10 (all-trans)): Rdh10<trex>/Rdh10<trex> PMID:21305688
- Ripply3 (ripply transcriptional repressor 3): Ripply3<tm1Sjt>/Ripply3<tm1Sjt> PMID:21177346

Further genes annotated to more specific terms (1):
Hand2
